HuBMAP ASCT+B Augmented with RNA-seq Coexpression
Organism: Homo sapiens
Source: Harmonizome
Anatomical structure and cell type biomarker annotations from the HuBMAP ASCT+B tables, augmented with RNA-seq coexpression data from ARCHS4

## Placenta_CT1_cytotrophoblast
Genes: EGFR, KRT7, TP63

## Spleen_CT1_Erythrocyte
Genes: GYPA, GYPB, HEMGN, RHAG, SPTA1

## Spleen_CT2_DEC205+ DC
Genes: CD74, LY75, LY75-CD302

## Pancreas_CT1_Ductal cell
Genes: HPGDS

## Blood_CT2_immature B cell
Genes: CD19, KRT20, MME, MS4A1, PAX5

## Placenta_CT1_syncytiotrophoblast
Genes: CGB3, CSH1, EGFR, KRT7, PSG4

## Skin_CT1_myoepithelial cell
Genes: GATA3, PIP

## Brain_CT2_COP 39
Genes: TF

## Brain_CT1_B cell
Genes: CD79A, IGHD, IGHM, MS4A1, P2RY10

## Heart_CT1_fibroblast
Genes: DCN, GSN, PDGFRA

## Brain_CT2_Mmb 333
Genes: CD36, LTBP1, SIM1

## Brain_CT2_COP 42
Genes: CNDP1, NTNG1

## Brain_CT2_Oligo 48
Genes: MOBP, NTSR2, OPALIN, TCEAL6, TMEM235

## Brain_CT2_Epen 71
Genes: DTHD1, SGMS2

## Brain_CT2_Mgl 5
Genes: APBB1IP, TTR

## Eye_CT1_keratocyte
Genes: ARHGEF15, CD34, CLEC14A

## Brain_CT2_Oligo 49
Genes: CARNS1, CRYAB, SLC5A11, TF

## Brain_CT2_COP 43
Genes: MOBP, SLC5A11

## Brain_CT2_Epen 74
Genes: DTHD1, TTR

## Brain_CT2_DLNP 87
Genes: COL9A1, NPSR1, SLC9C1

## Brain_CT2_DLNP 91
Genes: CD200R1L, TRIM22

## Brain_CT2_Mmb 329
Genes: FBXL7, PRLR, SIM1

## Kidney_CT1_Monocyte
Genes: C1QA, DCX, HLA-DRA, ITGAX

## Brain_CT2_Mgl 8
Genes: CCR2, CD300A, CX3CR1, FCGR3A, MNDA

## Pancreas_CT2_PP cell
Genes: UCHL1

## Brain_CT2_Vsmc 20
Genes: ACTA2, TAGLN

## Brain_CT2_Epen 70
Genes: GRAMD2A, TRDN

## Brain_CT2_Epen 69
Genes: CAPS

## Brain_CT2_Mmb 324
Genes: TAC1

## Brain_CT2_Mmb 325
Genes: FSHR

